Organism: Homo sapiens
Source: Enrichr library HuBMAP ASCTplusB augmented 2022
Set type: marker genes of a cell type
Resource: https://hubmapconsortium.github.io/ccf-asct-reporter/

Genes (102):
IRF6 JAG1 EMP2 PPP1R13L NHSL3 YBX3 TMEM254 GLTP GGCT PRRG4 ANXA4 RPL41 TECR PARD6G TACSTD2 RPS23 TMEM79 MAPK13 TMEM134 LTB4R SELENOW JUP KLF4 ETS2 CIRBP
PRXL2A NACA SOX15 PPP1R14C SPINT2 NDFIP2 TFAP2C ZNF706 ENSA DDR1 RAB11A DYNLL1 ITM2B AC025335.1 RPL22 STAP2 RPS25 RAB3D KCTD1 RPS4X SDC1 RPL37 IMPA2 CLTB TUBA4A
ST6GALNAC2 TRIM7 RAPGEFL1 PTMA CYB5R1 DBI HSPB1 GNAI1 LRRC1 GM2A HES1 IQANK1 TUFT1 CD9 EZR ATP1B3 NECTIN1 RPL27 BAG1 CTNNBIP1 LGALSL DSTN CLDN1 ZNF185 ADIPOR1
SLC2A1 DEGS1 ALDH2 LDAF1 H3-3B PAQR7 RPL23 MGST2 CELSR2 MPO RBM3 RPS13 CREG1 RNF39 PDCD4 SPINT1 KLF5 ZNF385A RPS6 PLP2 RPS11 MFSD2A RAB38 H3-3A PROM2
ALDH3A2 PERP

Gene list: eosinophil - Skin
